Gene set: ikappab
Species: Homo sapiens
Database: Harmonizome dataset Phosphosite Textmining Biological Term Annotations
Set type: biological term
Association: protein-biological term associations by occurrence of biological term in abstracts of publications describing phosphosite on protein
Measurement: association by text-mining

Genes (112):
MAP4K1 NFKBIA PRKD1 EGFR OPTN IKBKB NDRG1 NFKBIE MAPK8 TAB1 RELA RPS6KA5 IRF7 NFKB1 PRKCB PAK1 H3-3A PPP2CA NFKBIB MAP2K1 H3-3B RAF1 RPS6KA3 TRAF4 CDK1
PXN PRKRA TBK1 ACACA MAP3K14 CTNNB1 DCP1A RPS6 TP73 IRAK1 ATM MAPK3 MAP3K8 EIF4EBP1 RPS6KB1 SRC CARD11 TNFRSF1A SGK1 TAB2 JUN EIF2AK2 RPS6KA1 EIF2S1 TNFAIP3
SMAD2 MAP3K3 STAT1 PRKAA1 TRAF2 FOXO3 ATF2 EIF4E CSNK1E MAPK1 DOK1 TSC1 TRAF1 TRAF3IP2 CDC34 MAPK14 NCOA3 IRS1 MDM2 NFKB2 H3C1 STAT3 HSPB1 IRF3 TAB3
IKBKE GSK3B SYK SNAP23 BCL10 LCK PRKCE TLR3 BAD CCND1 NKX3-2 LRRK2 RNF7 CASP1 CYLD CDKN2A BLNK PTK2 TP63 CREB1 ZC3H12A REL CDK2AP1 TP53 ATF4
RB1 ESR1 AKT1 MERTK TRADD CDKN1B PIK3R1 HTT CHUK PRKAA2 IKBKG MAP3K7
